Organism: Homo sapiens
Source: Harmonizome dataset Pathway Commons Protein-Protein Interactions
Set type: interacting protein
Association: protein-protein associations from low-throughput or high-throughput protein-protein interaction data
Measurement: association by data aggregation

Genes (23):
SEC61B ESR2 HLA-A SEC11C SEC11A BCAP31 SPCS2 VKORC1 TIRAP TICAM1 CREB3 SPCS1 NRF1 SPCS3 UBC TRAF6 DERL1 HM13 E2F1 ESR1 TAF1 APP ELAVL1

Gene set: TRAM1
translocation associated membrane protein 1. This gene encodes a multi-pass membrane protein that is part of the mammalian endoplasmic reticulum. The encoded protein influences glycosylation and facilitates the translocation of secretory proteins across the endoplasmic reticulum membrane by regulating which domains of the nascent polypeptide chain are visible to the cytosol during a translocational pause. [provided by RefSeq, Oct 2009] (NCBI Entrez Gene Database, 23471)
Link: http://www.ncbi.nlm.nih.gov/gene/23471
